GO term: netrin receptor activity
Species: Sus scrofa
Database: Gene Ontology annotations
Description: Combining with a netrin signal and transmitting the signal from one side of the membrane to the other to initiate a change in cell activity.
Identifier: GO:0005042
Parent terms: is a transmembrane signaling receptor activity
Aspect: molecular function
Evidence codes: IBA biological aspect of ancestor; IEA electronic annotation

Genes annotated directly (1):
- UNC5A (unc-5 netrin receptor A): enables, IEA

Genes annotated directly: enables, IEA; IBA (4):
UNC5C, UNC5B, UNC5CL, UNC5D
